microRNA: hsa-miR-197
Species: Homo sapiens
Database: miRecords validated targets

Validated targets (1):
- FUS1: PMID 19671678
